Organism: Candida dubliniensis CD36
Source: Gene Ontology annotations
Aspect: biological process
Evidence codes: IEA electronic annotation

Genes annotated directly (2):
- ADA2 (chromatin-binding transcription regulator): acts upstream of or within, IEA
- HOG1 (mitogen-activated protein kinase): acts upstream of or within, IEA

Further genes annotated to more specific terms (1):
- CD36_21800 (serine/threonine protein kinase)

GO term: regulation of reciprocal meiotic recombination
Any process that modulates the frequency, rate or extent of recombination during meiosis. Reciprocal meiotic recombination is the cell cycle process in which double strand breaks are formed and repaired through a double Holliday junction intermediate.
Identifier: GO:0010520
Parent terms: is a regulation of DNA recombination; is a regulation of cell cycle process; is a regulation of reproductive process
Regulates: regulates reciprocal meiotic recombination
Child terms with annotated genes: positive regulation of reciprocal meiotic recombination (1)
